# LYPLA2

Organism: Homo sapiens
Source: miEAA, miRTarBase mature

microRNAs (38):
hsa-miR-4745-5p, hsa-miR-16-5p, hsa-miR-4481, hsa-miR-4533, hsa-miR-7155-3p, hsa-miR-921, hsa-miR-4747-3p, hsa-miR-4765, hsa-miR-423-3p, hsa-miR-1538, hsa-miR-1294, hsa-miR-4755-3p, hsa-miR-4781-5p, hsa-miR-3142, hsa-miR-4476, hsa-miR-4508, hsa-miR-3174, hsa-miR-296-3p, hsa-miR-145-5p, hsa-miR-125b-5p, hsa-miR-186-3p, hsa-miR-6876-5p, hsa-miR-1252-5p, hsa-miR-4489, hsa-miR-4650-5p,
hsa-miR-4758-5p, hsa-miR-4493, hsa-miR-744-5p, hsa-miR-1236-5p, hsa-miR-544b, hsa-miR-3136-3p, hsa-miR-1238-5p, hsa-miR-1245b-5p, hsa-miR-1200, hsa-miR-4745-3p, hsa-miR-1915-5p, hsa-miR-7-5p, hsa-miR-4324
